# protein complex disassembly (GO:0043241)

Organism: Drosophila melanogaster
Source: FlyEnrichr library GO Biological Process 2018
Set type: genes annotated to a Gene Ontology biological process

Genes (24):
Vps28 Pym lft Trpml car fab1 Vps16A Vps25 flw dor Snap29 Syx17 Vps39 Vps11 cac Pp1alpha-96A Vamp7 Pp1-87B stj Vps4 Epg5 Vha100-1 TER94 lt
